Relations of Homo sapiens VWA1 in curated interaction databases, through Pathway Commons

VWA1 interacts with C11orf24 (IntAct/BioGRID) [PMID 28514442]; C1orf54 (BioGRID) [PMID 33961781]; CCL14 (IntAct/BioGRID) [PMID 28514442, 33961781]; CDCP1 (IntAct/BioGRID) [PMID 28514442, 33961781]; CGREF1 (BioGRID) [PMID 33961781]; CHRNB1 (BioGRID) [PMID 33961781]; CNPY2 (IntAct/BioGRID) [PMID 28514442, 33961781]; COLGALT2 (IntAct/BioGRID) [PMID 28514442, 33961781]; DEFA6 (IntAct/BioGRID) [PMID 28514442, 33961781]; GDF9 (IntAct/BioGRID) [PMID 28514442]; HSPG2 (HPRD) [PMID 16407285]; IL5RA (BioGRID) [PMID 33961781]; KLRG2 (BioGRID) [PMID 33961781]; LAIR2 (BioGRID) [PMID 33961781]; MINPP1 (IntAct/BioGRID) [PMID 28514442, 33961781]; OS9 (BioGRID) [PMID 33961781]; PCDHA10 (IntAct/BioGRID) [PMID 28514442, 33961781]; PCDHB11 (IntAct/BioGRID) [PMID 28514442, 33961781]; PDIA6 (IntAct/BioGRID) [PMID 26186194, 28514442, 33961781]; POGLUT3 (IntAct/BioGRID) [PMID 28514442]; PRG2 (BioGRID) [PMID 33961781]; RCN1 (IntAct/BioGRID) [PMID 26186194, 28514442, 33961781]; SDF2L1 (IntAct/BioGRID) [PMID 26186194, 28514442, 33961781]; TTR (BioGRID) [PMID 33961781].